Organism: Rattus norvegicus
Source: Gene Ontology annotations
Aspect: biological process
Further genes annotated only to more specific terms: 306
Evidence codes: IBA biological aspect of ancestor; IDA direct assay; IEA electronic annotation; IEP expression pattern; IGI genetic interaction; ISO sequence orthology; ISS sequence or structural similarity; TAS traceable author statement

Genes annotated directly (31):
- Arih2 (ariadne RBR E3 ubiquitin protein ligase 2): acts upstream of or within, ISO | involved in, IBA; IEA; ISO
- Asb2 (ankyrin repeat and SOCS box-containing 2): acts upstream of or within, ISO | involved in, ISO
- Chfr (checkpoint with forkhead and ring finger domains): acts upstream of or within, ISO | involved in, IBA; IEA; ISO
- Cul3 (cullin 3): acts upstream of or within, ISO | involved in, IEA; ISS; ISO
- Cul4a (cullin 4A): acts upstream of or within, ISO | involved in, IEA
- Fbxo32 (F-box protein 32): involved in, TAS PMID:12782319
- Hace1 (HECT domain and ankyrin repeat containing, E3 ubiquitin protein ligase 1): involved in, ISS; IBA; IEA; ISO
- Herpud1 (homocysteine inducible ER protein with ubiquitin like domain 1): acts upstream of or within, ISO | involved in, IBA
- Klhl25 (kelch-like family member 25): involved in, ISS; IBA; IEA; ISO
- Lnx1 (ligand of numb-protein X 1): acts upstream of or within, ISO | involved in, IBA
- Map3k1 (mitogen-activated protein kinase kinase kinase 1): involved in, IGI with Mapk1 PMID:12049732
- Nedd4 (NEDD4 E3 ubiquitin protein ligase): acts upstream of or within, ISO | involved in, IEA; ISS; IBA; ISO
- Prkn (parkin RBR E3 ubiquitin protein ligase): involved in, ISS; IBA; IEA; ISO
- Rnf11l2 (ring finger protein 11-like 2): involved in, IBA; IEA
- Rnf185 (ring finger protein 185): involved in, IEA; IBA; ISO
- Rnf40 (ring finger protein 40): involved in, IDA PMID:12121982
- Rnf5 (ring finger protein 5): involved in, IEA; IBA; ISO
- Siah1 (siah E3 ubiquitin protein ligase 1): acts upstream of or within, ISO | involved in, IDA PMID:11786535; IDA PMID:15951807; IEA; ISS; 1 more
- Skp2 (S-phase kinase associated protein 2): acts upstream of or within, ISO | involved in, IEA
- Uba1y (ubiquitin-activating enzyme, Chr Y): involved in, TAS PMID:11882492
- Uba6 (ubiquitin-like modifier activating enzyme 6): acts upstream of or within, ISO | involved in, IBA; IEA; ISO
- Ubc (ubiquitin C): involved in, TAS PMID:11872750
- Ube2b (ubiquitin-conjugating enzyme E2B): involved in, IEP PMID:8048511; ISO
- Ube2d3 (ubiquitin-conjugating enzyme E2D 3): involved in, IDA PMID:7826319; IBA
- Ube2g1 (ubiquitin-conjugating enzyme E2G 1): involved in, TAS PMID:10329663
- Ube2i (ubiquitin-conjugating enzyme E2I): involved in, TAS PMID:9013644
- Ube2l3 (ubiquitin-conjugating enzyme E2L 3): acts upstream of or within, ISO | involved in, IBA
- Ube2n (ubiquitin-conjugating enzyme E2N): acts upstream of or within, ISO | involved in, TAS PMID:11882492
- Ube3a (ubiquitin protein ligase E3A): acts upstream of or within, ISO | involved in, IEA
- Uchl1 (ubiquitin C-terminal hydrolase L1): involved in, IDA PMID:11850463; IEA
- Usp11 (ubiquitin specific peptidase 11): involved in, TAS PMID:12084015

Genes annotated directly: involved in, IBA (35):
- Ankib1 (ankyrin repeat and IBR domain containing 1)
- Cdc34 (cell division cycle 34, ubiquitin conjugating enzyme)
- Cops3 (COP9 signalosome subunit 3)
- Enc1 (ectodermal-neural cortex 1)
- Hecw1 (HECT, C2 and WW domain containing E3 ubiquitin protein ligase 1)
- Hecw2 (HECT, C2 and WW domain containing E3 ubiquitin protein ligase 2)
- Herc3 (HECT and RLD domain containing E3 ubiquitin protein ligase 3)
- Herc4 (HECT and RLD domain containing E3 ubiquitin protein ligase 4)
- Herc6 (HECT and RLD domain containing E3 ubiquitin protein ligase family member 6)
- Huwe1 (HECT, UBA and WWE domain containing E3 ubiquitin protein ligase 1)
- LOC120099227 (ubiquitin-conjugating enzyme E2 D4-like)
- LOC134486093 (uncharacterized LOC134486093)
- Ndfip1 (Nedd4 family interacting protein 1)
- Psmd13 (proteasome 26S subunit, non-ATPase 13)
- Rc3h1 (ring finger and CCCH-type domains 1)
- Rnf114 (ring finger protein 114)
- Rnf151 (ring finger protein 151)
- Rnf166 (ring finger protein 166)
- Rnf19b (ring finger protein 19B)
- Rnf217 (ring finger protein 217)
- Rnf41 (ring finger protein 41)
- Tollip (toll interacting protein)
- Uba1 (ubiquitin-like modifier activating enzyme 1)
- Ube2d2 (ubiquitin-conjugating enzyme E2D 2)
- Ube2d2b (ubiquitin-conjugating enzyme E2D 2B)
- Ube2d4l1 (ubiquitin-conjugating enzyme E2D 4 like 1)
- Ube2l6 (ubiquitin-conjugating enzyme E2L 6)
- Ube2r2 (ubiquitin-conjugating enzyme E2R 2)
- Ube2s (ubiquitin-conjugating enzyme E2S)
- Ube3b (ubiquitin protein ligase E3B)
- Ubqln1 (ubiquilin 1)
- Ubqln2 (ubiquilin 2)
- Ubqln3 (ubiquilin 3)
- Ubqln4 (ubiquilin 4)
- Ubqlnl (ubiquilin-like)

Genes annotated directly: involved in, ISS; ISO (14):
- Arrb1 (arrestin, beta 1)
- Arrdc1 (arrestin domain containing 1)
- Bag6 (BAG cochaperone 6)
- Ddb1 (damage-specific DNA binding protein 1)
- Keap1 (Kelch-like ECH-associated protein 1)
- Klhl3 (kelch-like family member 3)
- Rffl (ring finger and FYVE-like domain containing E3 ubiquitin protein ligase)
- Rnf123 (ring finger protein 123)
- Rnf168 (ring finger protein 168)
- Rnf34 (ring finger protein 34)
- Ubr4 (ubiquitin protein ligase E3 component n-recognin 4)
- Uhrf1 (ubiquitin-like with PHD and ring finger domains 1)
- Wdr81 (WD repeat domain 81)
- Xbp1 (X-box binding protein 1)

Genes annotated directly: involved in, ISS; IEA; ISO (5):
Klhl15, Spsb2, Ppp1r11, Psmf1, Os9

Genes annotated directly: involved in, IEA; IBA (4):
Cul9, Eloc, LOC120099279, Ube4a

Genes annotated directly: involved in, ISO (25):
- Cnot4 (CCR4-NOT transcription complex, subunit 4)
- Fbxl14 (F-box and leucine-rich repeat protein 14)
- Fbxo10 (F-box protein 10)
- Fbxo4 (F-box protein 4)
- Fbxo45 (F-box protein 45)
- Fbxw11 (F-box and WD repeat domain containing 11)
- Fbxw8 (F-box and WD repeat domain containing 8)
- Get4 (guided entry of tail-anchored proteins factor 4)
- Kif12 (kinesin family member 12)
- Klhl22 (kelch-like family member 22)
- Klhl8 (kelch-like family member 8)
- Mkrn2 (makorin, ring finger protein, 2)
- Ntan1 (N-terminal asparagine amidase)
- Nub1 (negative regulator of ubiquitin-like proteins 1)
- Psmc2 (proteasome 26S subunit, ATPase 2)
- Rchy1 (ring finger and CHY zinc finger domain containing 1)
- Rhobtb2 (Rho-related BTB domain containing 2)
- Rnf126 (ring finger protein 126)
- Rnf14 (ring finger protein 14)
- Rnf144b (ring finger protein 144B)
- Rnf25 (ring finger protein 25)
- Taf1 (TATA-box binding protein associated factor 1)
- Tmem129 (transmembrane protein 129, E3 ubiquitin ligase)
- Trim32 (tripartite motif-containing 32)
- Ubl4a (ubiquitin-like 4A)

Genes annotated directly: acts upstream of or within, ISO | involved in, IEA; ISO (5):
Rnf11, Rnf6, Ube4b, Mdm2, Itch

Genes annotated directly: involved in, IEA; ISO (34):
Ube2j2, Trim25, Smurf1, Nedd4l, Cop1, Dtx3l, Rnf20, Ube2c, Spsb4, Stub1, Edem1, Cblc, Cul4b, Rnf125, Syvn1, Ubr3, Trim31, Ate1, Mib1, Topors, Bfar, Spsb1, Wdr77, Smurf2, Trim58,
Kcmf1, Dcst1, Trpc4ap, Fbxo6, Btrc, Klf1, Dtl, Fbxo7, Cbl

Genes annotated directly: involved in, IEA (87):
- Bap1 (BRCA1 associated deubiquitinase 1)
- Cacul1 (CDK2-associated, cullin domain 1)
- Cul1 (cullin 1)
- Cul2 (cullin 2)
- Cul5 (cullin 5)
- Elocl1 (elongin C like 1)
- ENSRNOG00000070918
- Hectd1 (HECT domain E3 ubiquitin protein ligase 1)
- Herc2 (HECT and RLD domain containing E3 ubiquitin protein ligase 2)
- LOC120097475 (elongin-C-like)
- LOC134482328 (elongin-C-like)
- LOC134482331 (elongin-C-like)
- LOC134482335 (elongin-C-like)
- LOC134482343 (elongin-C-like)
- LOC134482344 (elongin-C-like)
- LOC134482347 (elongin-C-like)
- LOC134482351 (elongin-C-like)
- LOC134482354 (elongin-C-like)
- LOC134482356 (elongin-C-like)
- LOC134482358 (elongin-C-like)
- LOC134482362 (elongin-C-like)
- LOC134482363 (elongin-C-like)
- LOC134482473 (elongin-C-like)
- LOC134482479 (elongin-C-like)
- LOC134482480 (elongin-C-like)
- LOC134482481 (elongin-C-like)
- LOC134482484 (elongin-C-like)
- LOC134482485 (elongin-C-like)
- LOC134482488 (elongin-C-like)
- LOC134482489 (elongin-C-like)
- LOC134482563 (elongin-C-like)
- Mrps34 (mitochondrial ribosomal protein S34)
- Psma1 (proteasome 20S subunit alpha 1)
- Psma2 (proteasome 20S subunit alpha 2)
- Psma3 (proteasome 20S subunit alpha 3)
- Psma4 (proteasome 20S subunit alpha 4)
- Psma5 (proteasome 20S subunit alpha 5)
- Psma6 (proteasome 20S subunit alpha 6)
- Psma7 (proteasome 20S subunit alpha 7)
- Psma8 (proteasome 20S subunit alpha 8)
- Siah3 (siah E3 ubiquitin protein ligase family member 3)
- Skp1 (S-phase kinase-associated protein 1)
- Spsb3 (splA/ryanodine receptor domain and SOCS box containing 3)
- Ube2h (ubiquitin-conjugating enzyme E2H)
- Uchl3 (ubiquitin C-terminal hydrolase L3)
- Uchl5 (ubiquitin C-terminal hydrolase L5)
- Usp12 (ubiquitin specific peptidase 12)
- Usp12l1 (ubiquitin specific peptidase 12 like 1)
- Usp13 (ubiquitin specific peptidase 13)
- Usp14 (ubiquitin specific peptidase 14)
- Usp17l (ubiquitin specific peptidase 17 like)
- Usp17l8 (ubiquitin specific peptidase 17 like family member 8)
- Usp17la (ubiquitin specific peptidase 17-like A)
- Usp17la2 (ubiquitin specific peptidase 17-like a2)
- Usp17lh (ubiquitin specific peptidase 17 like H)
- Usp18 (ubiquitin specific peptidase 18)
- Usp20 (ubiquitin specific peptidase 20)
- Usp22 (ubiquitin specific peptidase 22)
- Usp24 (ubiquitin specific peptidase 24)
- Usp25 (ubiquitin specific peptidase 25)
- Usp26 (ubiquitin specific peptidase 26)
- Usp27x (ubiquitin specific peptidase 27, X-linked)
- Usp29 (ubiquitin specific peptidase 29)
- Usp31 (ubiquitin specific peptidase 31)
- Usp32 (ubiquitin specific peptidase 32)
- Usp33 (ubiquitin specific peptidase 33)
- Usp34 (ubiquitin specific peptidase 34)
- Usp35 (ubiquitin specific peptidase 35)
- Usp36 (ubiquitin specific peptidase 36)
- Usp37 (ubiquitin specific peptidase 37)
- Usp38 (ubiquitin specific peptidase 38)
- Usp40 (ubiquitin specific peptidase 40)
- Usp43 (ubiquitin specific peptidase 43)
- Usp44 (ubiquitin specific peptidase 44)
- Usp45 (ubiquitin specific peptidase 45)
- Usp47 (ubiquitin specific peptidase 47)
- Usp49 (ubiquitin specific peptidase 49)
- Usp5 (ubiquitin specific peptidase 5)
- Usp50 (ubiquitin specific peptidase 50)
- Usp51 (ubiquitin specific peptidase 51)
- Usp53 (ubiquitin specific peptidase 53)
- Usp8 (ubiquitin specific peptidase 8)
- Usp9x (ubiquitin specific peptidase 9, X-linked)
- Usp9y (ubiquitin specific peptidase 9, Y-linked)
- Uspl1 (ubiquitin specific peptidase like 1)
- Wwp1 (WW domain containing E3 ubiquitin protein ligase 1)
- Wwp2 (WW domain containing E3 ubiquitin protein ligase 2)

Genes annotated directly: involved in, IBA; IEA; ISO (8):
- Amfr (autocrine motility factor receptor)
- Arel1 (apoptosis resistant E3 ubiquitin protein ligase 1)
- Mylip (myosin regulatory light chain interacting protein)
- Rbbp6 (RB binding protein 6, ubiquitin ligase)
- Rlim (ring finger protein, LIM domain interacting)
- Rnf167 (ring finger protein 167)
- Rnf43 (ring finger protein 43)
- Znrf3 (zinc and ring finger 3)

Genes annotated directly: acts upstream of or within, ISO (18):
Hdac6, Fbxo8, Ubr1, Fbxo2, Ubr2, Fbxl12, Arih1, Drc2, Rnf111, Atxn3, Ube2z, Fbxl2, Kctd10, Spop, Nhlrc1, Epg5, Vcp, Tp53inp2

Genes annotated directly: involved in, ISS; IBA; ISO (4):
Ubd, Rnf146, Rnf8, Psmd11

Genes annotated directly: involved in, IEA; ISS; ISO (4):
- Nploc4 (NPL4 homolog, ubiquitin recognition factor)
- Siah2 (siah E3 ubiquitin protein ligase 2)
- Trip12 (thyroid hormone receptor interactor 12)
- Ufd1 (ubiquitin recognition factor in ER associated degradation 1)

Genes annotated directly: involved in, IBA; ISO (10):
Kctd21, Znrf4, Adrm1, Rbx1, Ube3c, Kctd6, Rnf213, Cul7, Ube2d1, Ttc3

Shown not to apply (3):
- Arrdc1 : involved in, ISO
- Arrdc4 (arrestin domain containing 4): involved in, ISO
- Wdr91 (WD repeat domain 91): involved in, ISO

GO term: ubiquitin-dependent protein catabolic process
The chemical reactions and pathways resulting in the breakdown of a protein or peptide by hydrolysis of its peptide bonds, initiated by the covalent attachment of a ubiquitin group, or multiple ubiquitin groups, to the protein.
Identifier: GO:0006511
Synonyms: ubiquitin-dependent protein breakdown; ubiquitin-dependent protein catabolism; ubiquitin-dependent protein degradation; ubiquitin-dependent proteolysis
Parent terms: is a modification-dependent protein catabolic process
Child terms with annotated genes: proteasome-mediated ubiquitin-dependent protein catabolic process (373); ubiquitin-dependent protein catabolic process via the multivesicular body sorting pathway (30); protein deubiquitination involved in ubiquitin-dependent protein catabolic process (4)
